microRNA set: Chromosome 21
Species: Homo sapiens
Database: miEAA, miRBase Chromosomes precursor

microRNAs (30):
- hsa-let-7c
- hsa-mir-10396a
- hsa-mir-10396b
- hsa-mir-10401
- hsa-mir-125b-2
- hsa-mir-155
- hsa-mir-3118-1
- hsa-mir-3156-3
- hsa-mir-3197
- hsa-mir-3648-1
- hsa-mir-3648-2
- hsa-mir-4327
- hsa-mir-4759
- hsa-mir-4760
- hsa-mir-548x
- hsa-mir-5692b
- hsa-mir-6070
- hsa-mir-6130
- hsa-mir-6501
- hsa-mir-6508
- hsa-mir-6724-1
- hsa-mir-6724-2
- hsa-mir-6724-3
- hsa-mir-6724-4
- hsa-mir-6814
- hsa-mir-6815
- hsa-mir-802
- hsa-mir-8069-1
- hsa-mir-8069-2
- hsa-mir-99a
